Organism: Caenorhabditis elegans
Source: WormBase phenotype annotations

Genes whose perturbation gives this phenotype (4):
- apl-1 (Amyloid-beta-like protein): (allele) WBPaper00037623
- nhr-2 (Nuclear hormone receptor family member nhr-2): (RNAi) WBPaper00002779
- lpr-3 (Lipocalin domain-containing protein): (RNAi) WBPaper00052963
- C42D8.13 (ncRNA): (allele) WBPaper00037623

Further genes annotated to more specific terms (1):
- ifa-3 (Intermediate filament protein ifa-3)

Phenotype: cuticle attachment variant
Any variation in the attachment of the rigid external coating (which is secreted by the hypodermis, seam and some interfacial epithelial cells) to the outer body of an animal compared to control (Wormatlas).
Identifier: WBPhenotype:0000075
Parent terms: is a cuticle development variant
Child terms with annotated genes: epidermis cuticle detached (1)
